Organism: Homo sapiens
Source: Enrichr library Cancer Cell Line Encyclopedia
Set type: genes highly expressed in a cancer cell line relative to other lines
Resource: https://portals.broadinstitute.org/ccle/home

Genes (341):
LRRTM4, SLC39A9, TSPOAP1, IL4I1, OPCML, LOC100507066, HECW1, HBE1, SNTG2, CYP2C19, DPYS, NUB1, NPAS3, PPM1F, CD4, HLA-DOB, FOXP2, DHX38, OR51B6, CIITA, CHRNA6, LOC100506245, LOC100506128, PPDPFL, DKFZp434L192,
PRRT2, WNT10A, WDR17, GPR55, CD80, SOCS1, FOXR2, INSL6, TMEM130, LOC157381, QTRT1, BUB3, LRRC4B, MYO3B, DNAJC5B, PLEK, C7orf33, PRG4, ZIC3, ABCF2, GRIN2C, CX3CL1, MAGEB1, RIMBP2, ZBTB32,
SLC2A13, EML5, ST8SIA1, CNPY1, ATP2A1, THRSP, FABP6, DHRS2, TMEM71, EGFLAM, PASK, NLRP1, CANX, CYB5R2, NRXN1, LINC00158, MAGI1, LINC00515, KDM2B, CXorf65, ARMC12, LOC100507266, ANO9, NLRP5, LOC116437,
NEURL3, SLC35F4, RPS27A, LOC100506480, HOXC11, CCR7, TFEC, AARS1, HLA-DPB1, LOC90499, CPNE4, DNAJB5, SH2D1A, LDB2, LOC100129858, SENP1, OR51B5, ADORA2A, IL12B, CCL5, EIF2D, PPM1A, KCNQ1, GNL3L, NEDD1,
FMNL3, GLT1D1, PIK3R5, SULT1C2, UNC13C, DDHD1, FOXN3, NRG2, FCGR2B, TBX5, TP63, GRIK1-AS2, INSYN2A, GCN1, PIERCE2, DRC9, TLR7, LHX8, TNF, OR51B2, LSP1, CDC42, SLC25A53, LOC100507421, PPTC7,
ADAM21, TNFSF14, GPR75, ZNF746, ECM2, YJU2, OR51I1, EXOG, FAM151A, ZP4, CCDC172, GRIN2B, YJEFN3, SNCAIP, SCN2A, SP140, OTX2, ZPBP2, CPA5, HMGCS1, DNAI3, DDX19A, DNHD1, FARS2, CFAP91,
MAGEA4, RNF144B, DPP6, ZNF169, LOC255480, ZRANB1, ZAP70, MSR1, LOC91948, GRIA4, PTPRN2, ADAM18, PASD1, GALNT17, ENTPD1, HSPA6, CSMD1, IL23R, CR2, ANKRD30A, SCN11A, TNFRSF8, KMT2C, HERC1, OTP,
C1orf54, LHFPL3, SORCS3, AOC2, TAF1, PPP1R15B, ADA2, ATF5, GRK4, CPXM2, IFNA21, SEC61A2, RORA, ADAMTS17, ANO3, CACNB2, PRAC1, GEMIN8, CIAO1, MAGEC1, ZNF385C, IL18R1, CD83, TBC1D2B, EOMES,
GKN1, LRRC4C, ABRAXAS2, ZFHX3, IRF4, ADM5, SPMAP2, RIOK1, PSMD7, JAK3, DPY19L2, RSPH1, WSCD2, JDP2, GABRG3, IGKC, CC2D2B, JPH4, DNM3OS, RANBP17, FCGBP, SPIC, PRKN, RAPGEF1, GRID1,
KCNE2, AOC3, TEX19, UPB1, OR51B4, LOC100505564, CD3D, PAGE4, AGBL2, TNFRSF4, RGS1, NFKB2, IL21R, LTA, WDR48, NLRP4, TRAF3, MED13L, KCNK10, CES5A, ENTHD1, UBASH3A, CXCL11, EN1, CAMKK2,
COL22A1, LOC100271832, MAGEA10, KIF6, CXCL10, SNRPE, RBM11, ILDR2, ACKR5, CCDC85A, SLC5A7, AACSP1, TNFRSF9, GPR65, MAGEB2, DDX59, EBI3, DMRT1, HUS1B, NOM1, TAS2R4, CFAP47, RGS14, CLIC2, BATF3,
SSX5, GPLD1, PIWIL1, LOC100505474, LOC100506457, MTTP, TRAF1, TRAPPC12, ABCA8, PLXNC1, LINC00173, IL10RA, VPS4A, LOC126536, EGFEM1P, LOC441204, FRMD7, TUBAL3, RPL35A, LOC100128840, ERC2, NRXN2, POU3F4, KLHL12, TAF1L,
ZNF81, ZNF212, MMP12, RELB, SERPINA6, KCNA1, TAS2R5, CSF1R, E2F4, ADAD1, IL2RB, IL1R2, NLRP14, SLC22A1, PAPOLG, SILC1, HLA-DRB6, SPARCL1, TMUB1, GPR84, NIP7, TMEM266, FHAD1, LOC100507330, BCL2A1,
C4orf54, AXDND1, IL17B, THEMIS, RANBP10, ADAMDEC1, PLAC1, HUWE1, LOC100506972, SF3B2, BCAS3, LOC100652856, KCNN2, KCND1, LOC100507194, SSX1

Gene set: KMH2 HAEMATOPOIETIC AND LYMPHOID TISSUE
